Gene set: PMC2662467__F6
Species: Homo sapiens
Database: Harmonizome dataset PFOCR Pathway Figure Associations 2023
Description: Cell proliferation and apoptosis (Pathway Figure Optical Character Recognition, )
Study: PMC2662467
Link: https://pfocr.wikipathways.org/figures/PMC2662467__F6.html
Set type: pathway

Genes (12):
- CDK4 (cyclin dependent kinase 4)
- CDK6 (cyclin dependent kinase 6)
- EGFR (epidermal growth factor receptor)
- ERBB2 (erb-b2 receptor tyrosine kinase 2)
- MDM2 (MDM2 proto-oncogene)
- MDM4 (MDM4 regulator of p53)
- MET (MET proto-oncogene, receptor tyrosine kinase)
- NF1 (neurofibromin 1)
- PDGFRA (platelet derived growth factor receptor alpha)
- PIK3CA (phosphatidylinositol-4,5-bisphosphate 3-kinase catalytic subunit alpha)
- PTEN (phosphatase and tensin homolog)
- RB1 (RB transcriptional corepressor 1)
